Organism: Homo sapiens
Source: Orphanet rare diseases and associated genes

Associated genes (1):
- LRP5 (LDL receptor related protein 5): disease-causing germline mutation(s) (loss of function), PMID:21407258 PMID:16679074 PMID:16252235

Disease: Osteoporosis-pseudoglioma syndrome
A rare bone disease characterized by congenital or infancy-onset blindness and juvenile-onset osteoporosis with spontaneous and low trauma fractures.
Identifier: ORPHA:2788
Parent terms: is a Primary bone dysplasia with decreased bone density; is a Multiple congenital anomalies/dysmorphic syndrome-intellectual disability; is a Genetic multiple congenital anomalies/dysmorphic syndrome-intellectual disability; is a Syndromic genetic cataract; is a Rare genetic disorder of the pupil; is a Rare genetic disorder with progressive retinal vasculopathy as a major feature; is a Rare disorder with progressive retinal vasculopathy as a major feature; is a Syndromic cataract; is a Rare disorder of the pupil
